Organism: Homo sapiens
Source: miEAA, miRTarBase mature

microRNAs (159):
hsa-miR-4793-3p, hsa-miR-6504-3p, hsa-let-7b-5p, hsa-miR-4659b-3p, hsa-miR-4478, hsa-miR-3614-3p, hsa-miR-6512-3p, hsa-miR-6780a-3p, hsa-miR-1199-5p, hsa-miR-6840-3p, hsa-miR-4755-5p, hsa-miR-519d-3p, hsa-miR-7111-3p, hsa-miR-619-5p, hsa-miR-371b-5p, hsa-let-7c-5p, hsa-miR-766-3p, hsa-miR-4659a-3p, hsa-miR-150-5p, hsa-miR-520g-3p, hsa-miR-372-5p, hsa-miR-548m, hsa-miR-4524b-3p, hsa-miR-186-5p, hsa-miR-4436b-5p,
hsa-miR-520b-3p, hsa-miR-3682-5p, hsa-miR-4711-3p, hsa-miR-3622b-5p, hsa-miR-6509-3p, hsa-miR-373-5p, hsa-miR-1827, hsa-miR-1227-3p, hsa-miR-5681b, hsa-miR-520d-3p, hsa-miR-204-5p, hsa-miR-6827-3p, hsa-miR-7703, hsa-miR-4458, hsa-miR-548t-5p, hsa-miR-6844, hsa-miR-616-5p, hsa-miR-8089, hsa-miR-4726-3p, hsa-miR-373-3p, hsa-miR-211-5p, hsa-miR-520e-3p, hsa-miR-520c-3p, hsa-miR-500a-5p, hsa-miR-3150a-3p,
hsa-let-7a-5p, hsa-miR-4303, hsa-miR-4668-3p, hsa-miR-302a-3p, hsa-miR-6881-3p, hsa-miR-6820-5p, hsa-miR-5006-3p, hsa-miR-3175, hsa-miR-485-5p, hsa-miR-6751-3p, hsa-miR-7160-5p, hsa-miR-4696, hsa-miR-6849-3p, hsa-miR-508-5p, hsa-miR-4438, hsa-miR-431-5p, hsa-miR-6884-5p, hsa-miR-4252, hsa-miR-7110-3p, hsa-miR-3916, hsa-miR-1343-5p, hsa-miR-526b-3p, hsa-miR-484, hsa-miR-3529-5p, hsa-miR-548n,
hsa-miR-4297, hsa-miR-125a-3p, hsa-miR-3194-5p, hsa-miR-3646, hsa-miR-4768-3p, hsa-miR-183-5p, hsa-miR-520f-5p, hsa-miR-106a-5p, hsa-miR-6808-5p, hsa-miR-3155b, hsa-miR-302e, hsa-miR-520a-3p, hsa-miR-106b-5p, hsa-miR-940, hsa-miR-1915-3p, hsa-miR-6764-5p, hsa-miR-98-5p, hsa-miR-379-5p, hsa-miR-302c-3p, hsa-miR-8074, hsa-miR-3972, hsa-miR-5581-5p, hsa-miR-6763-5p, hsa-miR-542-3p, hsa-miR-939-5p,
hsa-let-7i-5p, hsa-miR-6506-5p, hsa-miR-6825-5p, hsa-miR-3135a, hsa-miR-6800-3p, hsa-miR-5089-5p, hsa-miR-4500, hsa-miR-4731-5p, hsa-miR-6734-3p, hsa-miR-371a-5p, hsa-miR-4432, hsa-miR-20b-5p, hsa-miR-1202, hsa-miR-512-3p, hsa-miR-4774-3p, hsa-miR-451b, hsa-miR-6823-3p, hsa-miR-665, hsa-miR-372-3p, hsa-miR-320a-3p, hsa-let-7d-5p, hsa-miR-520h, hsa-miR-6720-5p, hsa-miR-124-3p, hsa-miR-6831-5p,
hsa-miR-99a-5p, hsa-miR-6870-3p, hsa-miR-3927-3p, hsa-miR-4667-5p, hsa-miR-3675-3p, hsa-miR-340-3p, hsa-miR-5589-5p, hsa-miR-6893-5p, hsa-let-7g-5p, hsa-miR-2114-3p, hsa-miR-7151-3p, hsa-miR-93-5p, hsa-miR-4713-5p, hsa-miR-4700-5p, hsa-miR-4649-3p, hsa-let-7f-5p, hsa-miR-552-3p, hsa-miR-623, hsa-miR-302d-3p, hsa-miR-6875-3p, hsa-miR-2116-3p, hsa-miR-20a-5p, hsa-let-7e-5p, hsa-miR-302b-3p, hsa-miR-532-3p,
hsa-miR-5680, hsa-miR-548az-5p, hsa-miR-3155a, hsa-miR-4678, hsa-miR-17-5p, hsa-miR-4722-5p, hsa-miR-3929, hsa-miR-6501-3p, hsa-miR-6807-5p

microRNA set: SYNJ2BP
